Organism: Homo sapiens
Source: Enrichr library GO Biological Process 2026
Set type: genes annotated to a Gene Ontology biological process
Resource: http://www.geneontology.org/

Genes (25):
- AEBP1 (AE binding protein 1)
- AGT (angiotensinogen)
- ANGPTL7 (angiopoietin like 7)
- AXIN2 (axin 2)
- DDR1 (discoidin domain receptor tyrosine kinase 1)
- DDR2 (discoidin domain receptor tyrosine kinase 2)
- EFEMP2 (EGF-like fibulin extracellular matrix protein 2)
- FAP (fibroblast activation protein alpha)
- FGFR4 (fibroblast growth factor receptor 4)
- LAMA1 (laminin subunit alpha 1)
- LAMA2 (laminin subunit alpha 2)
- LAMB1 (laminin subunit beta 1)
- LAMB2 (laminin subunit beta 2)
- LAMC1 (laminin subunit gamma 1)
- LRP1 (LDL receptor related protein 1)
- NID1 (nidogen 1)
- NOTCH1 (notch receptor 1)
- PRDM5 (PR/SET domain 5)
- RB1 (RB transcriptional corepressor 1)
- RECK (reversion inducing cysteine rich protein with kazal motifs)
- RIC1 (RIC1 partner of RAB6A GEF complex)
- RUNX1 (RUNX family transcription factor 1)
- SLC2A10 (solute carrier family 2 member 10)
- TIE1 (tyrosine kinase with immunoglobulin like and EGF like domains 1)
- ZNF469 (zinc finger protein 469)

Gene list: Regulation of Extracellular Matrix Organization (GO:1903053)
